Plasmodium Glutamate dehydrogenase (Malaria gdh)
Therapeutic Target Database, successful target

Gene: Malaria gdh
Synonyms: Glutamate dehydrogenase
Class: CH-NH(2) donor oxidoreductase
EC number: EC 1.4.1.2
Function: Catalyses the reversible oxidative deamination of L-glutamate to form -ketoglutarate and ammonia using NADP(H) or NAD(H) as co-factors

Drugs by highest clinical status
Approved: Hexachlorophene (inhibitor)
